Organism: Homo sapiens
Source: Rat Genome Database disease ontology annotations
Evidence codes: IAGP association of genotype and phenotype

Genes annotated directly (1):
- SEC31A (SEC31 homolog A, COPII component): IAGP from ClinVar; IAGP from OMIM; IAGP from ClinVar PMID:25741868

Disease: Halperin-Birk syndrome
A syndrome characterized by structural brain defects, spastic quadriplegia with multiple contractures, profound developmental delay, seizures, dysmorphism, cataract, and optic nerve atrophy that has material basis in homozygous mutation in the SEC31A gene on chromosome 4q21.22.
Identifier: DOID:0070539
Synonyms: HLBKS; NEDSOSB; neurodevelopmental disorder with spastic quadriplegia, optic atrophy, seizures, and structural brain anomalies; SEC31A-RELATED CONDITION
Parent terms: is a autosomal recessive disease; is a spastic quadriplegic cerebral palsy; is a epilepsy; is a syndrome; is a optic atrophy; is a Neurodevelopmental Disorders
